Compound: PD179495
Species: Homo sapiens
Database: Probes & Drugs

Targets (4):
- OPRD1 (opioid receptor delta 1): cellular pActivity 4.92
- OPRK1 (opioid receptor kappa 1): cellular pActivity 5.39
- OPRL1 (opioid related nociceptin receptor 1): cellular pActivity 7.26
- OPRM1 (opioid receptor mu 1): cellular pActivity 6.03
